GO term: positive regulation of DNA damage response, signal transduction by p53 class mediator
Species: Rattus norvegicus
Database: Gene Ontology annotations
Description: Any process that activates, maintains or increases the rate of the cascade of processes induced by the cell cycle regulator phosphoprotein p53, or an equivalent protein, in response to the detection of DNA damage.
Identifier: GO:0043517
Synonyms: positive regulation of p53 induced by DNA damage response; up regulation of DNA damage response, signal transduction by p53 class mediator; up-regulation of DNA damage response, signal transduction by p53 class mediator; upregulation of DNA damage response, signal transduction by p53 class mediator
Parent terms: is a regulation of DNA damage response, signal transduction by p53 class mediator; is a positive regulation of signal transduction by p53 class mediator
Regulates: positively regulates DNA damage response, signal transduction by p53 class mediator
Aspect: biological process
Evidence codes: IEA electronic annotation; ISO sequence orthology; ISS sequence or structural similarity

Genes annotated directly (2):
- Eef1e1 (eukaryotic translation elongation factor 1 epsilon 1): acts upstream of or within, ISO | involved in, IEA; ISO
- Pla2r1 (phospholipase A2 receptor 1): involved in, ISS; IEA; ISO

Genes annotated directly: involved in, IEA; ISO (5):
Ankrd1, Atr, Ddx5, Ing4, Spred2

Genes annotated directly: involved in, ISO (8):
- Atm (ATM serine/threonine kinase)
- Cdkn2a (cyclin-dependent kinase inhibitor 2A)
- Hic1 (HIC ZBTB transcriptional repressor 1)
- Pmaip1 (phorbol-12-myristate-13-acetate-induced protein 1)
- Rpl26 (ribosomal protein L26)
- Spred1 (sprouty-related, EVH1 domain containing 1)
- Zfp385a (zinc finger protein 385A)
- Znhit1 (zinc finger, HIT-type containing 1)
